Transcription factor: ZNF302 (zinc finger protein 302)
Species: Homo sapiens
Database: ChEA3 tissue library, all tissues
Content: genes co-expressed with the factor in samples of this tissue

Co-expressed genes (300):
PRRG3, GMFB, KCNJ2, RP11-325O24.5, NPM1P40, RAB12, PLEKHA3, KCNJ3, RP11-38O23.4, NEUROD2, FGF23, MAFF, SINHCAFP3, RPSAP48, RRN3P3, RP11-283C24.2, LPAR4, IRF2BPL, SHOX, ATAD3C, BTN3A2, LCMT2, STAG2, CNNM2, GPM6A,
RPS6KA6, KLLN, LRRC69, AC006509.7, SLITRK5, NEDD4L, RPS15AP38, CDKN1C, ZNF414, NDUFV3, PCDHA1, AC007365.4, NME7, MARVELD2, GAL3ST4, HEPACAM, MYO10, BMPR1B, HS3ST1, MAP6, DNMT3A, EMX2, DNASE1, GTPBP3, MLLT3,
SRPK2P1, BTBD7P1, C1orf122, TNFSF13B, ZNF688, HTATSF1P1, CACNA1D, NABP1, SLC25A48, AF277315.13, DALRD3, CACNG8, USP8, CYP3A5, TRAPPC4, GDPGP1, ZNF26, AC073055.2, NICOL1, RPL21P42, MAVS, RP11-44M6.3, AC064850.4, RP11-510M2.7, RPS3AP42,
CTD-2218G20.1, HNRNPA1P40, SCAND2P, SLC60A2P1, INSM1, FOXP1, RP11-113I24.1, HNRNPA1P54, CELF5, H3P36, CHST5, IGSF21, GJD2, RP11-354K4.1, PAQR7, LIPH, RP11-366M4.17, LINGO1, ARMCX7P, PTMAP2, MAB21L3, GUCY2F, ZC3H8, GON4L, PGM5P2,
GPR85, PSG2, CNIH2, RNF150, LHX2, RPL17P25, KCNJ15, NPIPA3, CADM1, SLITRK4, LEMD1, BPNT1, NEUROD1, OXA1L, FIMP1, NEFMP1, FBXL18, AHDC1, NEGR1, SIX3, HMGN1P14, RP11-130L8.3, KIF5C, AC007347.1, LRAT,
RPS19P3, NPB, GNAZ, NDUFS7, UNCX, NTNG1, RP4-569D19.5, GBP1P1, UBTFL9, LMOD3, LIN52, NEK8, AL132640.1, ZNG1C, CTB-16J4.1, INAFM1, RP11-85G20.2, S1PR2, GDPD1, AC069154.4, DPPA4, SPATA17, LHX5, HSPA4, RP5-878I13.1,
TPH1, PCDHGA10, GNRHR2, AE000660.4, LENG9, SPG7, MORC2, PARD6B, ZNF397, VPS37D, MEX3A, PPARA, MTND3P25, VDAC1P8, NAV1, FAM124A, RAD54L2, RPL6P25, RNF122, RP11-715I4.1, FAM184B, ZNF557, SPINK9, CCDC74A, GPC2,
GTF2IRD2, FAM171A2, CNGB1, CAMK2N2, TAC3, PGBD4, SAG, APOBEC3D, AP1M1, ZNF775, USP27X, NEDD8, NEDD9, INA, SLIT1, AC011753.6, CACNA1A, ELFN1, ZSCAN18, ZNF428, RPL23AP48, TMEM200B, PCDHA13, RP3-423B22.5, NHLH1,
SOX3, PDGFA, STK33P1, CPEB1, ELAVL4, ONECUT3, YIPF4, ZNF121, AC017080.1, KLHL35, ELAVL3, RP11-83M16.1, HSPE1P2, OSBPL6, DBP, RPL34P26, MSRB2, AC111155.1, ARHGEF26, LRTM1, RP1-276J11.2, FAAP20, CTD-2521M24.4, IGF2BP2, Z97634.3,
RP11-93O17.2, CMB9-22P13.1, AVL9, CD47, ARID3A, DAW1, ANO8, FLVCR1, ZNHIT1, CEP41, PLD5, RPL7AP33, TMEM200C, RILPL1, PHF21B, TRIM45, RND2, TMEM163, RP11-34P1.2, RP11-290L1.4, SCRT1, AC067940.1, RP11-156G14.6, DDAH2, ARK2C,
PLAG1, ZNF419, ZNF618, EME1, RFX1, DPP6, MIX23, SBK1, ANKRD20A19P, C12orf57, HES4, ING1, SCX, WNT3, EYA1, SENP2, SPP2, DTX3, RP11-24B13.2, LRRC37A, CTC-470C15.1, ZNF579, ZNF493, LRRIQ1, TXNL4A,
GAREM2, AC105399.2, NOG, VRK3, CTD-3030D20.1, ADM5, RP11-61F5.1, AC008686.1, IGHVII-30-43, SPAG8, CRB2, BROX, MPND, NOVA2, AC133141.1, NACAD, CSF2RA, FNDC5, RPL17P20, PCDHB1, SRGAP1, RPLP0P2, DRD2, RSBN1L, GUSBP2
